Organism: Homo sapiens
Source: Harmonizome dataset GO Biological Process Annotations 2025
Set type: biological process
Association: gene-biological process associations from curated gene annotations
Measurement: association by literature curation

Genes (100):
- AKR1B10 (aldo-keto reductase family 1 member B10)
- ANKFY1 (ankyrin repeat and FYVE domain containing 1)
- AP1G1 (adaptor related protein complex 1 subunit gamma 1)
- AP2A1 (adaptor related protein complex 2 subunit alpha 1)
- AP4M1 (adaptor related protein complex 4 subunit mu 1)
- ARFRP1 (ARF related protein 1)
- BAIAP3 (BAI1 associated protein 3)
- BET1L (Bet1 golgi vesicular membrane trafficking protein like)
- CCDC91 (coiled-coil domain containing 91)
- CLN3 (CLN3 lysosomal/endosomal transmembrane protein, battenin)
- CLN5 (CLN5 lysosomal BMP synthase)
- CLTC (clathrin heavy chain)
- CLTCL1 (clathrin heavy chain like 1)
- CORO7-PAM16 (CORO7-PAM16 readthrough)
- DCTN1 (dynactin subunit 1)
- DENND2A (DENN domain containing 2A)
- DENND5A (DENN domain containing 5A)
- DOP1B (DOP1 leucine zipper like protein B)
- EHD3 (EH domain containing 3)
- EPS15 (epidermal growth factor receptor pathway substrate 15)
- ERC1 (ELKS/RAB6-interacting/CAST family member 1)
- EVI5 (ecotropic viral integration site 5)
- GAK (cyclin G associated kinase)
- GCC2 (GRIP and coiled-coil domain containing 2)
- GGA1 (golgi associated, gamma adaptin ear containing, ARF binding protein 1)
- GOSR1 (golgi SNAP receptor complex member 1)
- HEATR5A (HEAT repeat containing 5A)
- HEATR5B (HEAT repeat containing 5B)
- KIF16B (kinesin family member 16B)
- KLHL20 (kelch like family member 20)
- LAMP1 (lysosome associated membrane protein 1)
- LAPTM5 (lysosomal protein transmembrane 5)
- MAGEL2 (MAGE family member L2)
- MON2 (MON2 regulator of endosome-to-Golgi trafficking)
- PHETA1 (PH domain containing endocytic trafficking adaptor 1)
- PHETA2 (PH domain containing endocytic trafficking adaptor 2)
- PIKFYVE (phosphoinositide kinase, FYVE-type zinc finger containing)
- PLEKHA3 (pleckstrin homology domain containing A3)
- PLEKHJ1 (pleckstrin homology domain containing J1)
- PREPL (prolyl endopeptidase like)
- PTGES2 (prostaglandin E synthase 2)
- RAB14 (RAB14, member RAS oncogene family)
- RAB29 (RAB29, member RAS oncogene family)
- RAB41 (RAB41, member RAS oncogene family)
- RAB6A (RAB6A, member RAS oncogene family)
- RAB6B (RAB6B, member RAS oncogene family)
- RAB6C (RAB6C, member RAS oncogene family)
- RAB6D (RAB6D, member RAS oncogene family)
- RAB7A (RAB7A, member RAS oncogene family)
- RAB9A (RAB9A, member RAS oncogene family)
- RAB9B (RAB9B, member RAS oncogene family)
- RBSN (rabenosyn, RAB effector)
- RCSD1 (RCSD domain containing 1)
- RGPD1 (RANBP2 like and GRIP domain containing 1)
- RHOBTB3 (Rho related BTB domain containing 3)
- RIC1 (RIC1 partner of RAB6A GEF complex)
- RNF126 (ring finger protein 126)
- SLC66A2 (solute carrier family 66 member 2)
- SNX1 (sorting nexin 1)
- SNX2 (sorting nexin 2)
- SNX32 (sorting nexin 32)
- SNX5 (sorting nexin 5)
- SNX6 (sorting nexin 6)
- SORL1 (sortilin related receptor 1)
- SORT1 (sortilin 1)
- SPAG9 (sperm associated antigen 9)
- STX10 (syntaxin 10)
- STX16 (syntaxin 16)
- STX5 (syntaxin 5)
- STX6 (syntaxin 6)
- SYS1 (SYS1 golgi trafficking protein)
- TBC1D10A (TBC1 domain family member 10A)
- TBC1D10B (TBC1 domain family member 10B)
- TBC1D10C (TBC1 domain family member 10C)
- TBC1D17 (TBC1 domain family member 17)
- TBC1D23 (TBC1 domain family member 23)
- TBC1D5 (TBC1 domain family member 5)
- TMEM87A (transmembrane protein 87A)
- TMEM87B (transmembrane protein 87B)
- TRIM27 (tripartite motif containing 27)
- UBE2O (ubiquitin conjugating enzyme E2 O)
- VAMP3 (vesicle associated membrane protein 3)
- VPS13A (vacuolar protein sorting 13 homolog A)
- VPS13C (vacuolar protein sorting 13 homolog C)
- VPS26A (VPS26 retromer complex component A)
- VPS26B (VPS26 retromer complex component B)
- VPS29 (VPS29 retromer complex component)
- VPS35 (VPS35 retromer complex component)
- VPS50 (VPS50 subunit of EARP/GARPII complex)
- VPS51 (VPS51 subunit of GARP complex)
- VPS52 (VPS52 subunit of GARP complex)
- VPS53 (VPS53 subunit of GARP complex)
- VPS54 (VPS54 subunit of GARP complex)
- VTI1A (vesicle transport through interaction with t-SNAREs 1A)
- VTI1B (vesicle transport through interaction with t-SNAREs 1B)
- WASHC1 (WASH complex subunit 1)
- WASHC2A (WASH complex subunit 2A)
- WASHC2C (WASH complex subunit 2C)
- WIPF3 (WAS/WASL interacting protein family member 3)
- YKT6 (YKT6 vesicular SNARE protein)

Gene list: cytosolic transport
Link: http://amigo.geneontology.org/amigo/term/GO:0016482
